Organism: Caenorhabditis elegans
Source: WormBase phenotype annotations

Genes whose perturbation gives this phenotype (13):
- add-1 (Adducin-related protein 1;Class II aldolase/adducin N-terminal domain-containing protein): (allele) WBPaper00040733
- C34C12.9 (uncharacterized protein): (allele) WBPaper00049718
- clec-38 (C-type lectin domain-containing protein 38): (allele) WBPaper00031828
- dbl-1 (Protein dbl-1): (allele) WBPaper00031872
- eat-6 (Sodium/potassium-transporting ATPase subunit alpha): (allele) WBPaper00031996
- hlb-1 (Liprin-beta homolog): (allele) WBPaper00033002
- nra-2 (Nicalin): (allele) WBPaper00034730
- nra-4 (Nicotinic receptor-associated protein 4): (allele) WBPaper00034730
- rsu-1 (Ras suppressor protein 1): (allele) WBPaper00049718
- sng-1 (Synaptogyrin homolog 1): (allele) WBPaper00039786
- tba-1 (Tubulin alpha chain): (allele) WBPaper00036056
- unc-43 (Calcium/calmodulin-dependent protein kinase II association-domain domain-containing protein;Calcium/calmodulin-dependent protein kinase type II): (allele) WBPaper00031872
- unc-7 (Innexin;Innexin unc-7): (allele) WBPaper00033075

Further genes annotated to more specific terms (3):
daf-7, oig-4, unc-55

Phenotype: postsynaptic region morphology variant
The region opposite to the presynaptic region deviates in the structure, configuration or ratio of its components specific for receiving signals from the other side of the synapse compared to control.
Identifier: WBPhenotype:0001685
Parent terms: is a synapse morphology variant
Child terms with annotated genes: postsynaptic component localization variant (3)
